# grh (grainy head)

Organism: Drosophila melanogaster
Source: TransmiR v3, ChIP-seq

Level 1: binding at a predicted promoter (203):
dme-mir-2b-2, dme-mir-3641, dme-mir-275, dme-mir-305, dme-mir-4967, dme-mir-2497, dme-mir-3, dme-mir-9370, dme-mir-3642, dme-mir-375, dme-mir-971, dme-mir-1007, dme-mir-4960, dme-mir-4943, dme-mir-34, dme-mir-3645, dme-mir-279, dme-mir-100, dme-mir-3644, dme-mir-2498, dme-mir-2535b, dme-mir-124, dme-mir-7, dme-mir-4986, dme-mir-994,
dme-mir-6-1, dme-mir-4940, dme-mir-1000, dme-mir-309, dme-mir-4914, dme-mir-312, dme-mir-4954, dme-mir-281-2, dme-mir-281-1, dme-mir-4978, dme-mir-92b, dme-mir-4975, dme-mir-992, dme-mir-958, dme-mir-4963, dme-mir-318, dme-mir-2501, dme-mir-284, dme-mir-4982, dme-mir-1013, dme-mir-4984, dme-mir-315, dme-mir-4953, dme-mir-2a-2, dme-mir-1012,
dme-mir-1017, dme-mir-4965, dme-mir-995, dme-mir-31b, dme-mir-9377, dme-mir-278, dme-mir-1015, dme-mir-999, dme-mir-9385, dme-mir-2282, dme-mir-2c, dme-mir-4912, dme-mir-4911, dme-mir-4919, dme-mir-4983, dme-mir-2496, dme-mir-4969, dme-mir-311, dme-mir-2a-1, dme-mir-9383, dme-mir-2492, dme-mir-4973, dme-mir-1006, dme-mir-3643, dme-mir-283,
dme-mir-5, dme-mir-4980, dme-mir-6-2, dme-mir-13b-1, dme-mir-988, dme-mir-8, dme-mir-4941, dme-mir-4951, dme-mir-955, dme-mir-9c, dme-mir-966, dme-mir-1016, dme-mir-1005, dme-mir-280, dme-mir-276a, dme-mir-980, dme-mir-965, dme-mir-929, dme-mir-87, dme-mir-1009, dme-mir-4959, dme-mir-4981, dme-mir-286, dme-mir-4972, dme-mir-987,
dme-mir-4977, dme-mir-9a, dme-mir-932, dme-mir-263a, dme-mir-33, dme-mir-2494, dme-mir-9373, dme-mir-9388, dme-mir-190, dme-mir-9b, dme-mir-2489, dme-mir-307a, dme-mir-184, dme-mir-282, dme-mir-4964, dme-mir-4946, dme-mir-4955, dme-mir-1001, dme-mir-306, dme-mir-996, dme-mir-2491, dme-mir-4913, dme-mir-4970, dme-mir-1010, dme-mir-4987,
dme-mir-1003, dme-bantam, dme-mir-9372, dme-mir-2280, dme-mir-2500, dme-mir-982, dme-mir-14, dme-mir-iab-4, dme-mir-2b-1, dme-mir-954, dme-mir-2283, dme-mir-4957, dme-mir-9382, dme-mir-6-3, dme-mir-4944, dme-mir-9375, dme-mir-iab-8, dme-mir-4918, dme-mir-4949, dme-mir-997, dme-mir-9384, dme-mir-125, dme-mir-276b, dme-mir-9380, dme-mir-263b,
dme-mir-303, dme-mir-9376, dme-mir-4952, dme-mir-9378, dme-mir-4974, dme-mir-313, dme-mir-13b-2, dme-mir-4942, dme-mir-4985, dme-mir-4909, dme-mir-989, dme-mir-79, dme-mir-277, dme-mir-9379, dme-mir-9374, dme-mir-10, dme-mir-12, dme-mir-4971, dme-mir-4968, dme-mir-9381, dme-mir-31a, dme-mir-4956, dme-mir-2493, dme-mir-4962, dme-mir-304,
dme-mir-193, dme-mir-986, dme-mir-4945, dme-mir-11, dme-mir-2279, dme-mir-9371, dme-let-7, dme-mir-4948, dme-mir-970, dme-mir-92a, dme-mir-991, dme-mir-317, dme-mir-4915, dme-mir-13a, dme-mir-2281, dme-mir-11182, dme-mir-310, dme-mir-956, dme-mir-308, dme-mir-4910, dme-mir-10404, dme-mir-967, dme-mir-998, dme-mir-4, dme-mir-2495,
dme-mir-4961, dme-mir-252, dme-mir-4958
